Organism: Homo sapiens
Source: miEAA, miRWalk Diseases mature

microRNAs (1):
- hsa-miR-100-5p

microRNA set: Nasopharyngeal Neoplasms
